GO term: magnesium ion homeostasis
Species: Macaca mulatta
Database: Gene Ontology annotations
Description: Any process involved in the maintenance of an internal steady state of magnesium ions within an organism or cell.
Identifier: GO:0010960
Parent terms: is a monoatomic cation homeostasis; is a inorganic ion homeostasis
Child terms with annotated genes: intracellular magnesium ion homeostasis (3)
Aspect: biological process
Evidence codes: IBA biological aspect of ancestor; IEA electronic annotation

Genes annotated directly (3):
- CNNM1 (cyclin and CBS domain divalent metal cation transport mediator 1): involved in, IBA; IEA
- CNNM2 (cyclin and CBS domain divalent metal cation transport mediator 2): involved in, IEA; IBA
- CNNM4 (cyclin and CBS domain divalent metal cation transport mediator 4): involved in, IEA; IBA

Genes annotated directly: involved in, IEA (4):
- CNNM3 (cyclin and CBS domain divalent metal cation transport mediator 3)
- TRPM7 (transient receptor potential cation channel subfamily M member 7)
- KCNA1 (potassium voltage-gated channel subfamily A member 1)
- PTH (parathyroid hormone)

Further genes annotated to more specific terms (2):
SLC41A1, TMEM94
